# PMC5752532-oncotarget-08-109436-s004.xlsx-Cancer Vs Normal-up-Pyrimidine Metabolism

Organism: Homo sapiens
Source: Enrichr library Rummagene signatures
Set type: gene sets mined from supplementary tables of open-access papers
Resource: https://rummagene.com/

Labelled up (14):
POLR3K, POLR3F, TK1, UMPS, POLR1B, POLR2G, TYMS, POLR3E, TXNRD3, POLA2, POLR2K, UCK2, POLR2D, RRM2

Study: PMC5752532
